# Vaccinia virus inactive Cu-Zn superoxide dismutase-like in virion (gene: A45R)

Organism: Homo sapiens
Source: Enrichr library Virus-Host PPI P-HIPSTer 2020
Set type: human proteins that interact, or are predicted to interact, with a virus or viral protein
Resource: http://phipster.org/

Genes (30):
APP ATM B2M BAG3 CCS ELAVL1 EP300 FN1 GRB2 ITGA4 KIR3DS1 LILRB1 LILRB2 SFN SOD1 SOD3 SRC STAT1 STAT3 SUMO2 TARS1 TP53 UBD VCAM1 YWHAB
YWHAE YWHAG YWHAH YWHAQ YWHAZ
